# Abnormal Skin Appearance MP:0009931

Organism: Mus musculus
Source: Enrichr library MGI Mammalian Phenotype Level 4 2024
Set type: genes associated with a phenotype
Resource: http://www.informatics.jax.org/

Genes (26):
Abca12, Cers3, Chuk, Egfr, Elovl1, Elovl4, Exoc6, Gjb3, Hr, Krt9, Lamb3, Map3k11, Ndufs4, Pdpn, Ptges3, Ripk4, Sgpp1, Slc27a4, Snap29, St14, Sufu, Svep1, Tmcc2, Ubxn7, Wnt7a,
Zfp750
